Organism: Rattus norvegicus
Source: Alliance of Genome Resources disease annotations
Evidence codes: IEA electronic annotation

Associated genes (1):
- Def6 (DEF6 guanine nucleotide exchange factor): implicated via orthology, IEA based on DEF6 (Hsa)

Disease: immunodeficiency 87
A primary immunodeficiency disease that is characterized by a wide phenotypic variation and severity and that has material basis in homozygous mutation in the DEF6 gene on chromosome 6p21. Affected individuals usually present in infancy or early childhood with increased susceptibility to infections, often Epstein-Barr virus, as well as with lymphadenopathy or autoimmune manifestations, predominantly hemolytic anemia.
Identifier: DOID:0061057
Synonyms: IMD87; immunodeficiency 87 and autoimmunity
Parent terms: is a autosomal recessive disease; is a T cell deficiency; is a autoimmune disease
